# MP:0001697 abnormal embryo size

Organism: Mus musculus
Source: Enrichr library MGI Mammalian Phenotype 2017
Set type: genes associated with a phenotype

Genes (99):
4933427D14Rik, Abca1, Acvr1b, Acvr2a, Adar, Anapc4, Apc, Arhgap33, Arid3a, Asf1a, Brd2, C20ORF144, Cacna1s, Casq2, Cdk4, Cecr2, Cgn, Chd1, Clcf1, Coa5, Coq6, Cox4i1, Cox7c, Cr1l, Crispld2,
Crybg1, Dbn1, Dcps, Diaph3, Dnmt3a, Dpf2, Egr1, Eprs1, Exoc8, Eya4, Fadd, Fgf15, Fgf3, Fgf9, Fgfr1, Fus, Get1, Ggnbp2, Gnpda1, Gps1, Hsf1, Ift88, Ilk, Isca1, Itpr1,
Jup, Kctd15, Kif1b, Kif26b, Krit1, Lama5, Laptm4b, Lrp1, Memo1, Mmachc, Mtf1, Myo18a, Nampt, Ndufs7, Nme6, Nobox, Nr6a1, Nxn, Pcsk5, Pibf1, Pik3c2a, Prdm12, Prkar1a, Psph, Ptpmt1,
Ptpn12, Pyroxd1, Rhbdl1, Rnf20, Rsf1, Scrib, Sec24b, Rfc1, Acat2, Spop, Srd5a3, Srp9, Stx18, Sufu, Supt4a, Tbx4, Tead1, Tmem100, Tmem132a, Ube2c, Wnt3, Wnt6, Yars1, Zwilch
